# XCT790

Organism: Homo sapiens
Source: DGIdb

Targets (8):
- CBX1 (chromobox 1): DTC
- EHMT2 (euchromatic histone lysine methyltransferase 2): DTC
- ESRRA (estrogen related receptor alpha): inhibitor; GuideToPharmacology
- KAT2A (lysine acetyltransferase 2A): DTC
- PIN1 (peptidylprolyl cis/trans isomerase, NIMA-interacting 1): DTC
- POLK (DNA polymerase kappa): DTC
- RGS4 (regulator of G protein signaling 4): DTC
- USP1 (ubiquitin specific peptidase 1): DTC
